cd7
Homo sapiens, Harmonizome dataset GeneRIF Biological Term Annotations

CD7 molecule. This gene encodes a transmembrane protein which is a member of the immunoglobulin superfamily. This protein is found on thymocytes and mature T cells. It plays an essential role in T-cell interactions and also in T-cell/B-cell interaction during early lymphoid development. [provided by RefSeq, Jul 2008] (NCBI Entrez Gene Database, 924)

Set type: biological term
Association: gene-biological term associations from literature-supported statements describing functions of genes
Measurement: association by literature curation

Genes (16):
CSF2, PI4K2A, KIR3DL2, CD7, NPM1, FLT3, LGALS3, DLL1, PAEP, NOTCH1, ITGB2, CADM1, IL6, SECTM1, ETS1, LGALS1
